GO term: signal recognition particle
Organism: Canis lupus familiaris
Source: Gene Ontology annotations
Aspect: cellular component
Evidence codes: IEA electronic annotation
A complex of protein and RNA which facilitates translocation of proteins across membranes.
Identifier: GO:0048500
Parent terms: is a ribonucleoprotein complex; part of cytoplasm
Child terms with annotated genes: signal recognition particle, endoplasmic reticulum targeting (32)

Genes annotated directly: part of, IEA (13):
- A0A8I3Q8C5
- LOC102155595
- SRP14
- A0A8I3NZ58
- A0A8I3PB37
- SRP72
- A0A8I3RQW3
- A0A8I3NW09
- SRP19
- SRP9
- LOC102151683
- SRP54
- SRP68

Further genes annotated to more specific terms (20):
Canis lupus familiaris (dog) Metazoan signal recognition particle RNA (ENSCAFG00000041229.2, ENSCAFG00040022706.1, ENSCAFG00845019535.1), Canis lupus familiaris (dog) Metazoan signal recognition particle RNA (ENSCAFG00000041444.2, ENSCAFG00030013957.1, ENSCAFG00040017535.1, ENSCAFG00845028701.1), Canis lupus familiaris (dog) Metazoan signal recognition particle RNA (ENSCAFG00000042153.2, ENSCAFG00845027846.1), Canis lupus familiaris (dog) Metazoan signal recognition particle RNA (ENSCAFG00000042196.2, ENSCAFG00030020076.1, ENSCAFG00040019631.1, ENSCAFG00845026798.1), Canis lupus familiaris (dog) Metazoan signal recognition particle RNA (ENSCAFG00000042237.2, ENSCAFG00040017067.1, ENSCAFG00845006614.1), Canis lupus familiaris (dog) Metazoan signal recognition particle RNA (ENSCAFG00000042252.2, ENSCAFG00030010340.1, ENSCAFG00040007228.1, ENSCAFG00845023427.1), Canis lupus familiaris (dog) Metazoan signal recognition particle RNA (ENSCAFG00000042373.2, ENSCAFG00030001011.1, ENSCAFG00845017372.1), Canis lupus familiaris (dog) Metazoan signal recognition particle RNA (ENSCAFG00000042820.2, ENSCAFG00030012587.1, ENSCAFG00040019941.1, ENSCAFG00845030461.1), Canis lupus familiaris (dog) Metazoan signal recognition particle RNA (ENSCAFG00000042920.2, ENSCAFG00030013681.1, ENSCAFG00040013118.1, ENSCAFG00845027805.1), Canis lupus familiaris (dog) Metazoan signal recognition particle RNA (ENSCAFG00000045185.2, ENSCAFG00845007298.1), Canis lupus familiaris (dog) Metazoan signal recognition particle RNA (ENSCAFG00000045780.2, ENSCAFG00040011603.1, ENSCAFG00845017566.1), Canis lupus familiaris (dog) Metazoan signal recognition particle RNA (ENSCAFG00000047230.2, ENSCAFG00030014736.1, ENSCAFG00040017318.1, ENSCAFG00845017955.1), Canis lupus familiaris (dog) Metazoan signal recognition particle RNA (ENSCAFG00000048994.2, ENSCAFG00030002007.1, ENSCAFG00040003592.1, ENSCAFG00845004844.1), Canis lupus familiaris (dog) Metazoan signal recognition particle RNA (ENSCAFG00000049202.2, ENSCAFG00030012750.1, ENSCAFG00040023163.1, ENSCAFG00845030746.1), Canis lupus familiaris (dog) Metazoan signal recognition particle RNA (ENSCAFG00000049651.2, ENSCAFG00030000723.1, ENSCAFG00040007484.1, ENSCAFG00845000305.1), Canis lupus familiaris (dog) Metazoan signal recognition particle RNA (ENSCAFG00000055364.1, ENSCAFG00030000284.1, ENSCAFG00040002834.1, ENSCAFG00845002520.1), Canis lupus familiaris (dog) Metazoan signal recognition particle RNA (ENSCAFG00030016144.1, ENSCAFG00845027950.1), Canis lupus familiaris (dog) Metazoan signal recognition particle RNA (ENSCAFG00040017988.1, ENSCAFG00845027990.1), Canis lupus familiaris (dog) Metazoan signal recognition particle RNA (ENSCAFG00040018826.1, ENSCAFG00845029416.1), RN7SL1
